regulation of mitotic actomyosin contractile ring contraction
Saccharomyces cerevisiae S288C, Gene Ontology annotations

Any process that modulates the frequency, rate or extent of mitotic actomyosin contractile ring contraction.

Identifier: GO:1903471
Synonyms: regulation of contractile ring contraction involved in cell cycle cytokinesis involved in mitotic cell cycle; regulation of cytokinesis, actomyosin ring contraction involved in mitotic cell cycle; regulation of mitotic actomyosin contractile ring constriction
Parent terms: is a regulation of actomyosin contractile ring contraction; is a regulation of mitotic cytokinetic process
Regulates: regulates mitotic actomyosin contractile ring contraction
Child terms with annotated genes: positive regulation of mitotic actomyosin contractile ring contraction (3)
Aspect: biological process
Evidence codes: IMP mutant phenotype

Genes annotated directly (2):
- HOF1 (formin-binding protein HOF1): involved in, IMP PMID:21498574; IMP PMID:23468521; IMP PMID:24895401
- IQG1 (Iqg1p): involved in, IMP PMID:19109423; IMP PMID:24895401; IMP PMID:26085509; IMP PMID:9950677

Further genes annotated to more specific terms (3):
- CDH1 (Cdh1p)
- AIM44 (Aim44p)
- APC2 (anaphase promoting complex subunit 2)
